# post-spliceosomal complex

Organism: Dictyostelium discoideum
Source: Gene Ontology annotations
Aspect: cellular component
Evidence codes: IBA biological aspect of ancestor

A spliceosomal complex that is formed following the second splicing event and contains the spliced product, the excised intron, and three snRNPs, including U5.

Genes annotated directly (1):
- isy1 (ISY1-like protein): part of, IBA

Further genes annotated to more specific terms (1):
prp18

Identifier: GO:0071020
Parent terms: is a spliceosomal complex
Child terms with annotated genes: U2-type post-spliceosomal complex (1)
